microRNA set: PCSK4
Species: Homo sapiens
Database: miEAA, NPInter mature

microRNAs (3):
hsa-miR-133b, hsa-miR-296-3p, hsa-miR-375-3p
